GO term: cellular hyperosmotic salinity response
Species: Aspergillus nidulans FGSC A4
Database: Gene Ontology annotations
Description: Any process that results in a change in state or activity of a cell (in terms of movement, secretion, enzyme production, gene expression, etc.) as a result of detection of, or exposure to, an increase in the concentration of salt (particularly but not exclusively sodium and chloride ions) in the environment.
Identifier: GO:0071475
Synonyms: cellular response to hyperosmotic salt stress
Parent terms: is a hyperosmotic salinity response; is a cellular response to salt stress; is a cellular hyperosmotic response
Aspect: biological process
Evidence codes: IEA electronic annotation

Genes annotated directly (1):
- ANIA_01545 (protein phosphatase 2A regulatory subunit CDC55): involved in, IEA
